autosomal recessive spinocerebellar ataxia with axonal neuropathy 3
Xenopus tropicalis, Alliance of Genome Resources disease annotations

An autosomal recessive cerebellar ataxia characterized by onset of slowly progressive axonal peripheral neuropathy in the first decade of life, evident in distal muscle weakness and atrophy and distal sensory impairment, followed by cerebellar ataxia and atrophy that has material basis in homozygous or compound heterozygous mutation in the COA7 gene on chromosome 1p32.3.

Identifier: DOID:0070465
Synonyms: COA7-RELATED CONDITION; SCAN3; spinocerebellar ataxia with axonal neuropathy 3; spinocerebellar ataxia with axonal neuropathy type 3
Parent terms: is a Autosomal Recessive Spinocerebellar Ataxia with Axonal Neuropathy
Evidence codes: IEA electronic annotation

Associated genes (1):
- coa7 (cytochrome c oxidase assembly factor 7): implicated via orthology, IEA based on COA7 (Hsa), Coa7 (Dme)
